Organism: Rattus norvegicus
Source: Rat Genome Database disease ontology annotations
Evidence codes: ISO sequence orthology

Genes annotated directly (1):
- Disc1 (DISC1 scaffold protein): susceptibility, ISO from OMIM

Disease: schizophrenia 9
A schizophrenia that has material basis in a mutation of the DISC1 gene on chromosome 1q42.2.
Identifier: DOID:0070085
Synonyms: schizophrenia 9 with or without an affective disorder; SCHIZOPHRENIA SUSCEPTIBILITY LOCUS, CHROMOSOME 1q42-RELATED; SCZD9
Parent terms: is a monogenic disease; is a schizophrenia
